Organism: Homo sapiens
Source: Enrichr library Jensen TISSUES (part 1 of 4)
Set type: genes or proteins expressed in a tissue or cell type
Resource: http://tissues.jensenlab.org/

Genes (12355):
61E3, A-575C2, A1CF, A2A3Q1, A2BGT6, A4D104, A4D251, A4GALT, A6NFM0, A8MUH5, A8MZ04, AACS, AADAC, AADACL4, AADAT, AAGAB, AAK1, AAMDC, AAMP, AAR2, AARD, AARS1, AARS2, AASDH, AASDHPPT,
AASS, AATF, ABAT, ABCA1, ABCA10, ABCA12, ABCA2, ABCA3, ABCA5, ABCA7, ABCA9, ABCB10, ABCB4, ABCB5, ABCB7, ABCB8, ABCB9, ABCC1, ABCC10, ABCC11, ABCC12, ABCC2, ABCC3, ABCC8, ABCC9,
ABCD2, ABCD3, ABCD4, ABCE1, ABCF2, ABCF3, ABCG1, ABCG2, ABCG4, ABCG5, ABCG8, ABHD1, ABHD10, ABHD11, ABHD12B, ABHD13, ABHD14B, ABHD15, ABHD17C, ABHD18, ABHD2, ABHD3, ABHD4, ABHD5, ABHD6,
ABI1, ABITRAM, ABL1, ABL2, ABLIM1, ABLIM3, ABR, ABRA, ABRACL, ABRAXAS1, ABRAXAS2, ABTB1, AC145205, ACAA1, ACAA2, ACACA, ACAD8, ACAD9, ACADL, ACADM, ACADS, ACADSB, ACADVL, ACAP2, ACAP3,
ACAT1, ACAT2, ACBD3, ACBD4, ACBD5, ACBD6, ACCS, ACCSL, ACD, ACE, ACER1, ACER2, ACHE, ACIN1, ACKR1, ACKR2, ACLY, ACO1, ACO2, ACOD1, ACOT1, ACOT11, ACOT12, ACOT13, ACOT2,
ACOT4, ACOT6, ACOT7, ACOT8, ACOT9, ACOX1, ACOX2, ACOX3, ACOXL, ACP1, ACP6, ACP7, ACR, ACSBG1, ACSBG2, ACSF2, ACSF3, ACSL1, ACSL3, ACSL4, ACSL5, ACSM6, ACSS1, ACSS3, ACTA1,
ACTA2, ACTB, ACTBL2, ACTC1, ACTG1, ACTG2, ACTL6A, ACTL6B, ACTL7A, ACTL8, ACTL9, ACTMAP, ACTN1, ACTN2, ACTN4, ACTR1A, ACTR2, ACTR3, ACTR3B, ACTR3C, ACTR5, ACTR6, ACTRT2, ACTRT3, ACVR1,
ACVR1B, ACVR1C, ACVR2A, ACVR2B, ACVRL1, ACY3, ACYP1, ACYP2, ADA, ADA2, ADAD1, ADAD2, ADAM10, ADAM12, ADAM15, ADAM17, ADAM19, ADAM22, ADAM23, ADAM29, ADAM30, ADAM32, ADAM7, ADAM8, ADAM9,
ADAMDEC1, ADAMTS10, ADAMTS12, ADAMTS13, ADAMTS14, ADAMTS15, ADAMTS18, ADAMTS2, ADAMTS20, ADAMTS3, ADAMTS4, ADAMTS5, ADAMTS6, ADAMTS7, ADAMTS9, ADAMTSL3, ADAMTSL4, ADAMTSL4-AS1, ADAMTSL5, ADAR, ADARB1, ADARB2, ADAT1, ADAT2, ADAT3,
ADCK1, ADCK2, ADCK5, ADCY1, ADCY10, ADCY2, ADCY3, ADCY4, ADCY5, ADCY6, ADCY8, ADCY9, ADCYAP1R1, ADD1, ADD2, ADD3, ADGB, ADGRA3, ADGRB1, ADGRB3, ADGRD1, ADGRE1, ADGRE3, ADGRE5, ADGRF1,
ADGRF2P, ADGRF3, ADGRF4, ADGRG1, ADGRG3, ADGRG4, ADGRG5, ADGRG7, ADGRL3, ADGRL4, ADH1A, ADH5, ADH7, ADI1, ADIG, ADIPOR2, ADK, ADM2, ADNP, ADO, ADORA3, ADPGK, ADPRH, ADPRHL1, ADPRM,
ADPRS, ADRA1D, ADRB2, ADRM1, ADSL, ADSS2, ADTRP, AEBP1, AFAP1, AFAP1L1, AFAP1L2, AFDN, AFF2, AFF3, AFG1L, AFG2A, AFG2B, AFG3L2, AFP, AFTPH, AGA, AGAP2, AGAP3, AGAP4, AGAP5,
AGAP6, AGAP7P, AGBL1, AGBL2, AGBL3, AGBL4, AGBL5, AGFG1, AGFG2, AGGF1, AGK, AGL, AGMO, AGO2, AGPAT2, AGPAT4, AGPAT5, AGPS, AGR2, AGRN, AGRP, AGT, AGTPBP1, AGTRAP, AGXT,
AHCTF1, AHCY, AHCYL1, AHDC1, AHI1, AHNAK, AHNAK2, AHR, AHSA1, AHSA2P, AHSP, AIDA, AIF1L, AIG1, AIM2, AIMP1, AIMP2, AIP, AIRE, AIRIM, AJAP1, AJM1, AJUBA, AK096379, AK1,
AK2, AK4, AK5, AK7, AK8, AK9, AKAIN1, AKAP1, AKAP11, AKAP12, AKAP13, AKAP14, AKAP17A, AKAP19, AKAP4, AKAP6, AKAP7, AKAP8, AKAP8L, AKAP9, AKIRIN1, AKNAD1, AKR1A1, AKR1B1, AKR1C1,
AKR1C2, AKR1C3, AKR1C4, AKR1E2, AKR7A2, AKT1, AKT1S1, AKT2, AKT3, AKTIP, AL137798, AL583828, AL592170, AL603926, ALAS1, ALAS2, ALB, ALCAM, ALDH16A1, ALDH18A1, ALDH1A1, ALDH1A2, ALDH1A3, ALDH1B1, ALDH1L1,
ALDH1L2, ALDH2, ALDH3A1, ALDH3A2, ALDH3B2, ALDH4A1, ALDH5A1, ALDH6A1, ALDH7A1, ALDH8A1, ALDH9A1, ALDOA, ALDOB, ALDOC, ALG1, ALG10, ALG10B, ALG12, ALG13, ALG1L1P, ALG2, ALG3, ALG5, ALG8, ALG9,
ALK, ALKAL1, ALKBH1, ALKBH2, ALKBH3, ALKBH4, ALKBH7, ALKBH8, ALLC, ALMS1, ALOX12, ALOX15, ALOX5, ALPK1, ALPK2, ALPK3, ALPL, ALS2CL, ALX1, ALYREF, AMACR, AMBRA1, AMD1, AMDHD1, AMDHD2,
AMER3, AMFR, AMIGO1, AMN, AMPD1, AMPD3, AMPH, AMT, AMTN, AMY1A, AMZ1, AMZ2, ANAPC1, ANAPC10, ANAPC11, ANAPC13, ANAPC15, ANAPC16, ANAPC2, ANAPC4, ANAPC5, ANAPC7, ANGPT1, ANGPT2, ANGPT4,
ANGPTL1, ANGPTL2, ANGPTL3, ANGPTL5, ANGPTL6, ANK1, ANK2, ANK3, ANKAR, ANKEF1, ANKFN1, ANKFY1, ANKIB1, ANKK1, ANKMY1, ANKRD10, ANKRD11, ANKRD12, ANKRD13A, ANKRD13C-DT, ANKRD13D, ANKRD16, ANKRD17, ANKRD18A, ANKRD18B,
ANKRD2, ANKRD20A2P, ANKRD20A4P, ANKRD22, ANKRD24, ANKRD26, ANKRD27, ANKRD29, ANKRD30A, ANKRD30B, ANKRD31, ANKRD33, ANKRD33B, ANKRD34A, ANKRD34B, ANKRD35, ANKRD37, ANKRD39, ANKRD40, ANKRD42, ANKRD45, ANKRD46, ANKRD50, ANKRD52, ANKRD55,
ANKRD6, ANKRD61, ANKRD7, ANKS1A, ANKS1B, ANKS3, ANKS6, ANKUB1, ANKZF1, ANLN, ANO10, ANO2, ANO3, ANO5, ANO6, ANO8, ANO9, ANP32A, ANP32E, ANPEP, ANTKMT, ANXA1, ANXA10, ANXA11, ANXA13,
ANXA2, ANXA2R, ANXA3, ANXA4, ANXA5, ANXA6, ANXA7, ANXA9, AOAH, AOC1, AOC2, AOPEP, AP1AR, AP1G1, AP1G2, AP1M1, AP2A1, AP2A2, AP2B1, AP2M1, AP3B1, AP3M2, AP4B1, AP4E1, AP4S1,
AP5M1, AP5S1, AP5Z1, APAF1, APBA1, APBA2, APBA3, APBB1, APBB2, APBB3, APC, APCDD1, APCS, APEH, APEX1, APH1A, API5, APIP, APLF, APLNR, APLP1, APLP2, APMAP, APOA4, APOBEC2,
APOBEC3A, APOBEC3C, APOBEC3D, APOBEC3G, APOBEC3H, APOBEC4, APOBR, APOL1, APOL4, APOL5, APOL6, APOLD1, APOO, APOOL, APPL1, APPL2, APTX, AQP1, AQP11, AQP3, AQP4, AQP5, AQP7, AQP8, ARAP1,
ARAP2, ARAP3, ARB2A, ARC, ARCN1, AREG, ARF1, ARF6, ARFGAP1, ARFGAP2, ARFGAP3, ARFGEF1, ARFGEF2, ARFIP1, ARFIP2, ARFRP1, ARG2, ARGFX, ARGLU1, ARHGAP1, ARHGAP10, ARHGAP11A, ARHGAP11B, ARHGAP12, ARHGAP15,
ARHGAP17, ARHGAP18, ARHGAP20, ARHGAP21, ARHGAP22, ARHGAP23, ARHGAP24, ARHGAP26, ARHGAP28, ARHGAP29, ARHGAP31, ARHGAP32, ARHGAP33, ARHGAP35, ARHGAP36, ARHGAP39, ARHGAP4, ARHGAP40, ARHGAP42, ARHGAP44, ARHGAP6, ARHGAP9, ARHGDIA, ARHGDIG, ARHGEF1,
ARHGEF10, ARHGEF10L, ARHGEF11, ARHGEF12, ARHGEF15, ARHGEF16, ARHGEF17, ARHGEF18, ARHGEF2, ARHGEF25, ARHGEF28, ARHGEF3, ARHGEF35, ARHGEF37, ARHGEF39, ARHGEF4, ARHGEF40, ARHGEF5, ARHGEF6, ARHGEF7, ARHGEF9, ARID1A, ARID3A, ARID3B, ARID4A,
ARID5A, ARID5B, ARIH1, ARK2C, ARK2N, ARL11, ARL13A, ARL13B, ARL14, ARL14EP, ARL15, ARL16, ARL2, ARL2BP, ARL3, ARL4C, ARL4D, ARL5A, ARL5B, ARL6, ARL6IP1, ARL6IP4, ARL6IP5, ARL6IP6, ARL8A,
ARL8B, ARLN, ARMC1, ARMC10, ARMC2, ARMC3, ARMC5, ARMC6, ARMC7, ARMC8, ARMC9, ARMCX1, ARMCX2, ARMCX3, ARMCX4, ARMCX5, ARMCX6, ARMH1, ARMH3, ARMH4, ARNT, ARNT2, ARPC2, ARPC3, ARPC5,
ARPC5L, ARPIN, ARRB1, ARRDC1-AS1, ARRDC3, ARRDC4, ARRDC5, ARSA, ARSB, ARSD, ARSF, ARSJ, ARSK, ART1, ART4, ART5, ARVCF, AS3MT, ASAH1, ASAP1, ASAP2, ASB10, ASB11, ASB12, ASB13,
ASB15, ASB3, ASB4, ASB5, ASB6, ASB9, ASCC1, ASCC2, ASCC3, ASCL3, ASGR1, ASGR2, ASH1L, ASH2L, ASIC2, ASIC4, ASIP, ASMTL, ASNSD1, ASPA, ASPDH, ASPH, ASPHD1, ASPM, ASPN,
ASPRV1, ASPSCR1, ASRGL1, ASS1, ASTE1, ASTL, ASTN2, ASXL3, ATAD1, ATAD2, ATAD2B, ATAD3A, ATAD3B, ATE1, ATF1, ATF2, ATF4, ATF5, ATF6, ATF7IP, ATF7IP2, ATG10, ATG12, ATG13, ATG14,
ATG16L1, ATG16L2, ATG2B, ATG3, ATG4A, ATG4B, ATG4C, ATG5, ATG9A, ATIC, ATL1, ATL2, ATMIN, ATN1, ATOH7, ATOSA, ATOSB, ATP10A, ATP10D, ATP11A, ATP11C, ATP13A1, ATP13A2, ATP13A3, ATP13A5,
ATP1A1, ATP1A3, ATP1A4, ATP1B1, ATP1B3, ATP1B4, ATP23, ATP2A3, ATP2B1, ATP2B2, ATP2B4, ATP2C1, ATP4B, ATP5F1A, ATP5F1B, ATP5F1D, ATP5IF1, ATP5MC2, ATP5ME, ATP5MG, ATP5MJ, ATP5PB, ATP5PD, ATP5PF, ATP5PO,
ATP6AP1, ATP6AP1L, ATP6AP2, ATP6V0A1, ATP6V0A2, ATP6V0B, ATP6V0D1, ATP6V0D2, ATP6V1A, ATP6V1B1, ATP6V1B2, ATP6V1C1, ATP6V1C2, ATP6V1E1, ATP6V1F, ATP6V1G1, ATP6V1H, ATP7A, ATP7B, ATP8A1, ATP8B1, ATP8B2, ATP8B3, ATP8B4, ATP9A,
ATP9B, ATPAF1, ATPAF2, ATR, ATRIP, ATRN, ATRX, ATXN1, ATXN2, ATXN2L, ATXN3, ATXN3L, ATXN7, ATXN7L1, ATXN7L2, ATXN7L3, AUH, AUNIP, AUP1, AURKA, AURKAIP1, AUTS2, AVEN, AVL9, AVPI1,
AVPR1B, AXDND1, AXIN1, AXIN2, AXL, AZGP1, AZI2, AZIN1, AZIN2, B2M, B3GALNT1, B3GALNT2, B3GALT5, B3GAT2, B3GAT3, B3GLCT, B3GNT1, B3GNT5, B3GNT7, B3GNT9, B4DLE8, B4DUG6, B4GALNT2, B4GALNT3, B4GALNT4,
B4GALT1, B4GALT2, B4GALT3, B4GALT6, B4GALT7, B5MC12, B8ZZR3, B8ZZY5, B9A007, B9A019, B9D1, B9D2, BAALC, BACE1, BACE2, BACH1, BACH2, BAD, BAG1, BAG2, BAG3, BAG4, BAG5, BAG6, BAHCC1,
BAIAP2, BAIAP2L1, BAIAP2L2, BAIAP3, BAK1, BAMBI, BANF1, BANF2, BAP1, BARD1, BARHL1, BARHL2, BATF2, BAX, BAZ1A, BAZ1B, BAZ2A, BAZ2B, BBC3, BBLN, BBOF1, BBOX1, BBS1, BBS10, BBS2,
BBS4, BBS9, BBX, BCAM, BCAN, BCAP29, BCAP31, BCAR1, BCAR3, BCAS1, BCAS3, BCAS4, BCAT1, BCAT2, BCDIN3D, BCHE, BCKDHA, BCKDHB, BCKDK, BCL10, BCL11A, BCL11B, BCL2, BCL2L1, BCL2L11,
BCL2L12, BCL2L13, BCL2L14, BCL2L15, BCL2L2, BCL3, BCL6, BCL6B, BCL7A, BCL7B, BCL7C, BCL9, BCL9L, BCLAF1, BCLAF3, BCO1, BCO2, BCORL1, BCS1L, BDH1, BDH2, BDKRB1, BDKRB2, BDNF, BEAN1,
BECN1, BEGAIN, BEND3, BEND4, BEND5, BEND6, BEST3, BET1, BET1L, BEX1, BEX2, BEX3, BEX4, BFSP1, BHLHA9, BHLHE22, BHLHE23, BHLHE40, BHMT2, BICC1, BICD1, BICD2, BICDL1, BICDL2, BICRA,
BICRAL, BID, BIN1, BIN2, BIN3, BIRC2, BIRC5, BIRC7, BIRC8, BLACE, BLM, BLMH, BLNK, BLOC1S1, BLOC1S4, BLOC1S6, BLTP1, BLTP2, BLTP3A, BLTP3B, BLVRA, BLVRB, BLZF1, BMAL1, BMAL2,
BMERB1, BMF, BMI1, BMP2K, BMP3, BMP6, BMPER, BMPR1A, BMPR1B, BMPR2, BMS1, BMX, BNIP1, BNIP2, BNIP3, BNIP3L, BNIP5, BNIPL, BOC, BOD1, BOD1L1, BOLA1, BOLA2, BOLA3, BORA,
BORCS5, BORCS6, BORCS7, BPGM, BPHL, BPIFA1, BPIFB1, BPIFB3, BPIFB6, BPIFC, BPNT2, BPTF, BRAF, BRAP, BRAT1, BRCA1, BRCA2, BRD1, BRD10, BRD3, BRD4, BRD7, BRD8, BRDT, BRF2,
BRI3BP, BRICD5, BRINP2, BRINP3, BRIP1, BRIX1, BRME1, BRMS1, BROX, BRPF3, BRS3, BRWD1, BRWD3, BSCL2, BSDC1, BSG, BSN, BSPH1, BSPRY, BST1, BST2, BSX, BTAF1, BTBD1, BTBD10,
BTBD16, BTBD18, BTBD3, BTBD7, BTBD8, BTBD9, BTF3, BTF3L4, BTG3, BTK, BTN1A1, BTN2A1, BTN3A1, BTN3A2, BTN3A3, BTNL8, BTNL9, BTRC, BUB1, BUB1B, BUB3, BUD13, BUD31, BYSL, BZW1,
BZW2, C10orf120, C10orf62, C10orf67, C10orf71, C10orf88, C10orf95, C11orf21, C11orf24, C11ORF48, C11orf52, C11orf65, C11orf68, C11orf86, C11orf87, C11orf96, C12orf42, C12orf43, C12orf57, C12orf76, C14orf119, C14orf180, C14orf39, C14orf93, C15orf32,
C15orf40, C15orf62, C16orf46, C16orf54, C16orf78, C16orf86, C16orf89, C16orf96, C17orf58, C17orf75, C17orf78, C18orf32, C18orf54, C19orf12, C19orf18, C19orf33, C19orf38, C19orf44, C19orf47, C19orf53, C19orf81, C1D, C1GALT1, C1GALT1C1, C1orf105,
C1orf116, C1orf159, C1orf162, C1orf167, C1orf174, C1orf185, C1orf198, C1orf21, C1orf216, C1orf226, C1orf35, C1orf50, C1orf52, C1orf87, C1orf94, C1QBP, C1QC, C1QL2, C1QTNF1, C1QTNF12, C1QTNF2, C1QTNF7, C1QTNF9, C1QTNF9B, C1R,
C1RL, C1S, C20orf202, C21orf140, C21orf58, C21orf91, C22orf15, C22orf46P, C2CD2, C2CD2L, C2CD3, C2CD4B, C2CD4C, C2CD5, C2orf42, C2orf68, C2orf69, C2orf76, C2orf80, C3, C3AR1, C3orf18, C3orf38, C3orf52, C3orf62,
C3orf70, C3orf80, C4BPB, C4orf36, C5, C5AR1, C5AR2, C5orf15, C5orf22, C5orf24, C5orf34, C5orf47, C5orf52, C5orf58, C5orf63, C6, C6orf118, C6orf120, C6orf132, C6orf136, C6orf163, C6ORF50, C6orf52, C6orf58, C6orf62,
C6orf89, C7, C7orf25, C7orf57, C8orf33, C8orf44, C8orf48, C8orf58, C8orf76, C8orf82, C9, C9J9V8, C9JKK2, C9JYP6, C9orf152, C9orf153, C9orf163, C9orf40, C9orf43, C9orf78, CA1, CA11, CA12, CA13, CA14,
CA4, CA5B, CA6, CA7, CAAP1, CAB39, CAB39L, CABIN1, CABLES2, CABP5, CABP7, CACFD1, CACHD1, CACNA1B, CACNA1C, CACNA1D, CACNA1E, CACNA1H, CACNA2D1, CACNA2D4, CACNB1, CACNB2, CACNB4, CACNG1, CACTIN,
CACYBP, CAD, CADM1, CADM4, CAGE1, CALB1, CALB2, CALCOCO1, CALCOCO2, CALCR, CALCRL, CALD1, CALHM1, CALHM2, CALHM3, CALHM4, CALHM5, CALHM6, CALM1, CALML3, CALML4, CALML6, CALN1, CALR, CALU,
CALY, CAMK1, CAMK1D, CAMK1G, CAMK2A, CAMK2D, CAMK2G, CAMK4, CAMKK1, CAMKK2, CAMLG, CAMSAP1, CAMSAP2, CAMSAP3, CAMTA1, CAND2, CANT1, CANX, CAP1, CAP2, CAPG, CAPN1, CAPN10, CAPN11, CAPN12,
CAPN13, CAPN14, CAPN3, CAPN5, CAPN7, CAPN8, CAPN9, CAPNS1, CAPRIN1, CAPS, CAPS2, CAPSL, CAPZA1, CAPZA2, CAPZB, CARD10, CARD11, CARD16, CARD19, CARD6, CARD8, CARF, CARHSP1, CARINH, CARMIL1,
CARMIL2, CARMIL3, CARNMT1, CARNS1, CARS1, CARS2, CARTPT, CASC3, CASD1, CASK, CASP1, CASP10, CASP16P, CASP2, CASP3, CASP4, CASP5, CASP6, CASP7, CASP8, CASP9, CASQ1, CASQ2, CASS4, CAST,
CASTOR2, CASTOR3P, CASZ1, CAT, CATIP, CATSPER2, CATSPERB, CATSPERG, CATSPERQ, CATSPERT, CATSPERZ, CAV1, CAV2, CAVIN2, CAVIN4, CBARP, CBFA2T2, CBFB, CBLB, CBLC, CBLL1, CBLL2, CBR1, CBR3, CBR4,
CBX1, CBX2, CBX3, CBX5, CBX6, CBX7, CBX8, CC2D1A, CC2D1B, CC2D2A, CCAR1, CCAR2, CCBE1, CCDC102B, CCDC106, CCDC107, CCDC110, CCDC116, CCDC117, CCDC12, CCDC120, CCDC121, CCDC122, CCDC124, CCDC125,
CCDC126, CCDC127, CCDC134, CCDC136, CCDC138, CCDC14, CCDC140, CCDC141, CCDC142, CCDC144A, CCDC144NL, CCDC146, CCDC148, CCDC149, CCDC15, CCDC150, CCDC152, CCDC154, CCDC157, CCDC158, CCDC159, CCDC160, CCDC167, CCDC17, CCDC170,
CCDC171, CCDC172, CCDC174, CCDC175, CCDC178, CCDC18, CCDC180, CCDC181, CCDC182, CCDC184, CCDC185, CCDC186, CCDC190, CCDC191, CCDC198, CCDC24, CCDC25, CCDC27, CCDC28A, CCDC28B, CCDC30, CCDC34, CCDC38, CCDC39, CCDC40,
CCDC42, CCDC47, CCDC51, CCDC57, CCDC6, CCDC60, CCDC63, CCDC66, CCDC68, CCDC69, CCDC7, CCDC70, CCDC71, CCDC73, CCDC77, CCDC78, CCDC8, CCDC80, CCDC82, CCDC83, CCDC85A, CCDC85B, CCDC86, CCDC88B, CCDC88C,
CCDC9, CCDC90B, CCDC91, CCDC93, CCDC97, CCDC9B, CCIN, CCKAR, CCKBR, CCL1, CCL14, CCL2, CCL23, CCL4, CCM2, CCN1, CCN2, CCN4, CCNA2, CCNB1, CCNB2, CCNB3, CCNC, CCND1, CCND3,
CCNDBP1, CCNE1, CCNE2, CCNG1, CCNG2, CCNI, CCNI2, CCNJ, CCNJL, CCNL2, CCNP, CCNQ, CCNT1, CCNT2, CCNY, CCNYL1, CCP110, CCR10, CCR2, CCR3, CCR6, CCR9, CCS, CCSER1, CCSER2,
CCT2, CCT3, CCT4, CCT5, CCT6A, CCT6B, CCT7, CCT8, CCT8L2, CCZ1B, CD101, CD109, CD14, CD151, CD163L1, CD164, CD1A, CD1B, CD1E, CD200, CD209, CD244, CD274, CD276, CD2AP,
CD2BP2, CD300A, CD300C, CD300E, CD300LD, CD300LG, CD33, CD34, CD38, CD3D, CD3G, CD4, CD44, CD46, CD53, CD55, CD59, CD63, CD69, CD74, CD79A, CD79B, CD81, CD82, CD83,
CD8B, CD9, CD99, CD99L2, CDAN1, CDC123, CDC14A, CDC14B, CDC16, CDC20, CDC20B, CDC23, CDC25A, CDC25B, CDC25C, CDC26, CDC27, CDC34, CDC37, CDC37L1, CDC42, CDC42BPG, CDC42EP2, CDC42EP3, CDC42EP4,
CDC42SE1, CDC45, CDC50A, CDC50B, CDC5L, CDC6, CDC7, CDC73, CDCA2, CDCA7, CDCA7L, CDCA8, CDCP1, CDCP2, CDH1, CDH11, CDH12, CDH13, CDH17, CDH18, CDH2, CDH20, CDH23, CDH26, CDH3,
CDH4, CDH5, CDH6, CDH7, CDH9, CDHR1, CDHR3, CDHR4, CDIN1, CDK1, CDK11A, CDK12, CDK14, CDK15, CDK16, CDK17, CDK18, CDK19, CDK20, CDK2AP1, CDK4, CDK5, CDK5RAP2, CDK5RAP3, CDK6,
CDK7, CDK9, CDKAL1, CDKL2, CDKL3, CDKL4, CDKL5, CDKN1A, CDKN1B, CDKN1C, CDKN2A, CDKN2AIP, CDKN2C, CDKN2D, CDKN3, CDNF, CDON, CDPF1, CDR2, CDR2L, CDRT4, CDS1, CDS2, CDT1, CDV3,
CDYL, CDYL2, CEACAM16, CEACAM19, CEACAM21, CEACAM4, CEACAM5, CEACAM6, CEBPB, CEBPE, CEBPG, CEBPZ, CECR2, CELF1, CELF3, CELSR2, CELSR3, CEMIP, CEMIP2, CEMP1, CENATAC, CENPA, CENPB, CENPBD1P, CENPE,
CENPF, CENPI, CENPL, CENPM, CENPP, CENPT, CENPV, CEP104, CEP112, CEP120, CEP126, CEP128, CEP131, CEP15, CEP152, CEP162, CEP164, CEP170, CEP170B, CEP19, CEP192, CEP20, CEP290, CEP295, CEP350,
CEP44, CEP57, CEP57L1, CEP63, CEP70, CEP72, CEP76, CEP78, CEP83, CEP85, CEP85L, CEP97, CERKL, CERS2, CERS3, CERS4, CERS5, CERS6, CERT1, CES1, CES2, CES3, CES4A, CES5A, CETN1,
CETN2, CETN3, CFAP107, CFAP119, CFAP126, CFAP161, CFAP20, CFAP210, CFAP221, CFAP251, CFAP263, CFAP276, CFAP299, CFAP300, CFAP36, CFAP410, CFAP418, CFAP45, CFAP46, CFAP47, CFAP52, CFAP53, CFAP54, CFAP57, CFAP58,
CFAP61, CFAP65, CFAP68, CFAP69, CFAP70, CFAP73, CFAP74, CFAP77, CFAP90, CFAP92, CFAP95, CFAP96, CFAP97, CFB, CFC1, CFC1B, CFD, CFDP1, CFI, CFL1, CFL2, CFLAR, CFTR, CGAS, CGB2,
CGB7, CGB8, CGGBP1, CGN, CGREF1, CGRRF1, CHAC1, CHADL, CHAF1A, CHAF1B, CHAMP1, CHCHD1, CHCHD2, CHCHD3, CHCHD5, CHD1, CHD1L, CHD2, CHD3, CHD4, CHD7, CHD9, CHDH, CHEK2, CHERP,
CHGB, CHI3L2, CHIC1, CHIC2, CHID1, CHIT1, CHKA, CHL1, CHLSN, CHM, CHML, CHMP2A, CHMP2B, CHMP4B, CHMP4C, CHMP6, CHMP7, CHN2, CHODL, CHORDC1, CHP1, CHP2, CHPF, CHPF2, CHPT1,
CHRDL1, CHRM2, CHRM3, CHRM4, CHRNA1, CHRNA3, CHRNA4, CHRNA7, CHRNB1, CHRNB3, CHST10, CHST11, CHST12, CHST15, CHST2, CHST3, CHST7, CHST8, CHST9, CHSY1, CHSY3, CHTF8, CHTOP, CHUK, CHURC1-FNTB,
CIAO1, CIAO2A, CIAO2B, CIAO3, CIAPIN1, CIB1, CIB2, CIB3, CIB4, CIBAR1, CIBAR2, CIC, CIDEC, CIITA, CILK1, CILP2, CIMAP1B, CIMAP1C, CIMAP1D, CIMAP2, CIMAP3, CIMIP1, CIMIP2A, CIMIP2B, CIMIP4,
CIMIP6, CIP2A, CIPC, CIROZ, CIRSR, CISD1, CISD2, CISD3, CISH, CIT, CITED2, CIZ1, CKAP2, CKAP2L, CKAP4, CKAP5, CKMT1B, CKS2, CLASP1, CLASRP, CLBA1, CLCA2, CLCA4, CLCC1, CLCF1,
CLCN2, CLCN3, CLCN4, CLCN5, CLCN6, CLCN7, CLDN1, CLDN10, CLDN11, CLDN12, CLDN15, CLDN18, CLDN2, CLDN3, CLDN4, CLDN6, CLDN7, CLDN8, CLDN9, CLDND1, CLDND2, CLEC10A, CLEC11A, CLEC12A, CLEC16A,
CLEC17A, CLEC18A, CLEC18B, CLEC18C, CLEC1A, CLEC2B, CLEC2D, CLEC3B, CLEC4A, CLEC4C, CLEC4D, CLEC4E, CLEC4F, CLGN, CLHC1, CLIC3, CLIC4, CLIC6, CLINT1, CLIP1, CLIP2, CLIP3, CLIP4, CLK2, CLK3,
CLK4, CLMN, CLMP, CLN5, CLNK, CLNS1A, CLOCK, CLP1, CLPB, CLPP, CLPSL2, CLPTM1L, CLPX, CLRN1, CLRN2, CLRN3, CLSTN1, CLSTN3, CLTA, CLTB, CLTC, CLU, CLUH, CLUL1, CLVS1,
CLVS2, CLYBL, CMAS, CMC1, CMC2, CMC4, CMKLR2, CMPK1, CMPK2, CMSS1, CMTM1, CMTM2, CMTM4, CMTM6, CMTR1, CMTR2, CMYA5, CNBD1, CNBD2, CNDP2, CNGA2, CNIH1, CNIH4, CNKSR1, CNKSR3,
CNMD, CNN3, CNNM3, CNNM4, CNOT1, CNOT10, CNOT12, CNOT3, CNOT4, CNOT6L, CNOT8, CNOT9, CNP, CNPPD1, CNPY1, CNPY2, CNPY3, CNPY4, CNR1, CNR2, CNRIP1, CNST, CNTD1, CNTF, CNTFR,
CNTLN, CNTN1, CNTN2, CNTN3, CNTN5, CNTN6, CNTNAP1, CNTNAP3, CNTNAP3B, CNTNAP4, CNTRL, CNTROB, COA1, COA3, COA4, COA5, COA6, COA7, COASY, COBL, COBLL1, COCH, COG1, COG3, COG4,
COG5, COG6, COG7, COG8, COL11A1, COL12A1, COL13A1, COL14A1, COL15A1, COL16A1, COL17A1, COL18A1, COL19A1, COL1A1, COL1A2, COL20A1, COL21A1, COL22A1, COL23A1, COL27A1, COL28A1, COL3A1, COL4A3, COL5A3, COL6A2,
COL6A5, COL6A6, COL8A1, COL9A3, COLEC10, COLEC11, COLGALT2, COMMD1, COMMD10, COMMD2, COMMD3, COMMD8, COMMD9, COMT, COMTD1, COPA, COPB1, COPB2, COPE, COPG1, COPRS, COPS2, COPS3, COPS4, COPS5,
COPS6, COPS7A, COPS7B, COPZ1, COPZ2, COQ3, COQ4, COQ5, COQ6, COQ7, COQ8A, COQ8B, COQ9, CORO1A, CORO1B, CORO1C, CORO2A, CORO2B, CORO7-PAM16, COX10, COX11, COX14, COX17, COX18, COX4I1,
COX4I2, COX5A, COX5B, COX6B1, COX6C, COX7C, COX8A, COX8C, COXFA4L3, CP, CPA3, CPA4, CPA5, CPAMD8, CPB2, CPD, CPE, CPEB1, CPEB4, CPED1, CPLANE1, CPLANE2, CPN2, CPNE2, CPNE5,
CPNE6, CPNE7, CPNE8, CPNE9, CPOX, CPPED1, CPSF2, CPSF3, CPSF4L, CPSF6, CPSF7, CPT1A, CPT1B, CPT2, CPTP, CPXM2, CR1, CRABP1, CRABP2, CRACD, CRACDL, CRACR2A, CRACR2B, CRADD, CRAMP1,
CRAT, CRBN, CRCP, CREB1, CREB3L2, CREB3L3, CREB3L4, CREBBP, CREBL2, CREBZF, CRELD1, CRELD2, CREM, CRH, CRHBP, CRHR2, CRIP1, CRIP2, CRIP3, CRIPT, CRISP1, CRISP3, CRISPLD1, CRISPLD2, CRK,
CRKL, CRLF1, CRNKL1, CROCC, CROT, CRP, CRPPA, CRTAC1, CRTAM, CRTAP, CRTC1, CRTC2, CRTC3, CRX, CRY1, CRY2, CRYAB, CRYBA2, CRYBB3, CRYBG1, CRYBG2, CRYBG3, CRYL1, CRYM, CRYZ,
CRYZL1, CS, CSAD, CSDC2, CSDE1, CSE1L, CSF1R, CSF2RB, CSF3, CSF3R, CSGALNACT2, CSK, CSKMT, CSMD3, CSN2, CSNK1A1, CSNK1D, CSNK1E, CSNK1G1, CSNK1G2, CSNK1G3, CSNK2A1, CSPG4, CSRNP1, CSRNP2,
CSRNP3, CSRP3, CST1, CST11, CST2, CST3, CST4, CST7, CST9, CSTA, CSTB, CSTF1, CSTF2, CSTF3, CSTPP1, CT45A1, CT45A2, CT45A5, CT83, CTAGE1, CTAGE4, CTAGE8, CTBP1, CTBP2, CTBS,
CTC1, CTCF, CTDNEP1, CTDP1, CTDSP2, CTDSPL, CTDSPL2, CTF1, CTHRC1, CTIF, CTNNA1, CTNNA2, CTNNA3, CTNNB1, CTNNBIP1, CTNNBL1, CTNND1, CTNND2, CTPS1, CTPS2, CTSA, CTSB, CTSC, CTSD, CTSH,
CTSS, CTSV, CTTN, CTTNBP2, CTTNBP2NL, CTU2, CTXN1, CTXN2, CUEDC1, CUL1, CUL2, CUL4B, CUL5, CUL7, CUL9, CUTC, CUX2, CWC25, CWC27, CWF19L1, CWF19L2, CWH43, CX3CL1, CX3CR1, CXADR,
CXCL11, CXCL12, CXCL14, CXCR5, CXorf38, CXorf58, CXXC1, CXXC5, CYB561, CYB5A, CYB5B, CYB5D1, CYB5D2, CYB5R1, CYB5R2, CYB5R3, CYB5R4, CYB5R5, CYBA, CYBC1, CYBRD1, CYCS, CYFIP2, CYGB, CYLC1,
CYLD, CYP1A1, CYP1B1, CYP20A1, CYP24A1, CYP26B1, CYP27A1, CYP2B6, CYP2C8, CYP2E1, CYP2R1, CYP2U1, CYP2W1, CYP39A1, CYP4B1, CYP4F11, CYP4F2, CYP4V2, CYP4X1, CYP4Z1, CYP7B1, CYREN, CYRIA, CYRIB, CYSRT1,
CYSTM1, CYTH1, CYTH2, CYTH3, CYTIP, CYYR1, D2HGDH, D3DNK7, DAAM1, DAAM2, DAB1, DAB2, DACT1, DACT2, DAD1, DAG1, DAGLA, DALRD3, DAOA, DAP, DAP3, DAPK1, DAPK3, DAPL1, DAPP1,
DARS1, DARS2, DAW1, DAZAP1, DBF4B, DBI, DBN1, DBNDD1, DBNL, DBP, DBR1, DBT, DBX1, DBX2, DCAF1, DCAF11, DCAF12L1, DCAF12L2, DCAF13, DCAF16, DCAF5, DCAF8, DCAF8L1, DCBLD2, DCC,
DCDC1, DCDC2, DCHS1, DCHS2, DCLK1, DCLK3, DCLRE1A, DCP1B, DCP2, DCPH1, DCSTAMP, DCTD, DCTN1, DCTN2, DCTN3, DCTN4, DCTN5, DCTN6, DCTPP1, DCUN1D1, DCUN1D2, DCUN1D3, DCUN1D4, DCUN1D5, DCXR,
DDA1, DDAH1, DDB1, DDB2, DDC, DDHD2, DDI1, DDI2, DDIAS, DDIT4, DDIT4L, DDO, DDOST, DDRGK1, DDX1, DDX10, DDX17, DDX18, DDX19A, DDX19B, DDX20, DDX21, DDX23, DDX24, DDX25,
DDX27, DDX28, DDX39A, DDX3X, DDX3Y, DDX4, DDX41, DDX42, DDX43, DDX46, DDX47, DDX49, DDX5, DDX50, DDX52, DDX53, DDX54, DDX55, DDX56, DDX59, DDX6, DDX60, DDX60L, DEAF1, DECR1,
DEDD2, DEF6, DEF8, DEFA5, DEFB107B, DEFB112, DEFB114, DEFB115, DEFB118, DEFB121, DEFB125, DEFB129, DEFB131A, DEFB133, DEGS1, DEK, DELE1, DEMA1, DENND1B, DENND1C, DENND2A, DENND2B, DENND2C, DENND2D, DENND4B,
DENND4C, DENND5A, DENND5B, DENND6B, DENR, DEPDC1, DEPDC4, DEPDC7, DEPP1, DEPTOR, DERL1, DERL2, DERL3, DESI1, DEUP1, DEXI, DFFA, DFFB, DGAT1, DGAT2, DGCR6, DGCR6L, DGCR8, DGKA, DGKD,
DGKE, DGKH, DGKQ, DGKZ, DGLUCY, DGUOK, DHAS1, DHCR7, DHDDS, DHFR, DHFR2, DHH, DHODH, DHPS, DHRS1, DHRS11, DHRS12, DHRS3, DHRS7, DHRS7B, DHRS7C, DHRS9, DHRSX, DHTKD1, DHX15,
DHX29, DHX30, DHX32, DHX34, DHX35, DHX36, DHX37, DHX38, DHX40, DHX57, DHX58, DHX8, DHX9, DIABLO, DIAPH1, DIAPH2, DIAPH3, DICER1, DIDO1, DIMT1, DIO2, DIP2B, DIP2C, DIP2C-AS1, DIPK1A,
DIPK1C, DIPK2A, DIPK2B, DIRAS1, DIRAS2, DIRAS3, DIS3, DIS3L, DIS3L2, DISC1, DISP2, DISP3, DKC1, DKFZP666M039, DKFZP779J2370, DKK1, DKK2, DKK3, DKKL1, DLAT, DLD, DLEC1, DLEU1, DLG1, DLG2,
DLG4, DLGAP1, DLGAP2, DLGAP4, DLGAP5, DLK1, DLK2, DLL3, DLST, DLX2, DLX3, DLX4, DLX5, DLX6, DMAC1, DMAC2, DMAP1, DMBX1, DMD, DMP1, DMPK, DMRT2, DMRTA1, DMRTA2, DMRTB1,
DMRTC2, DMTF1, DMXL1, DMXL2, DNAAF1, DNAAF10, DNAAF11, DNAAF2, DNAAF5, DNAAF6, DNAH1, DNAH10, DNAH11, DNAH14, DNAH3, DNAH5, DNAH6, DNAH7, DNAH8, DNAH9, DNAI1, DNAI2, DNAI3, DNAI4, DNAI7,
DNAJA2, DNAJA3, DNAJA4, DNAJB1, DNAJB11, DNAJB12, DNAJB13, DNAJB14, DNAJB2, DNAJB4, DNAJB5, DNAJB6, DNAJB8, DNAJB9, DNAJC1, DNAJC10, DNAJC12, DNAJC13, DNAJC14, DNAJC15, DNAJC16, DNAJC17, DNAJC18, DNAJC19, DNAJC2,
DNAJC24, DNAJC27, DNAJC28, DNAJC3, DNAJC4, DNAJC5, DNAJC6, DNAJC7, DNAJC8, DNAJC9, DNAL1, DNAL4, DNASE1L3, DNHD1, DNM1, DNM1L, DNM2, DNMT1, DNMT3A, DNMT3B, DNMT3L, DNPEP, DNPH1, DNTT, DNTTIP1,
DNTTIP2, DOCK1, DOCK3, DOCK6, DOCK7, DOCK8-AS1, DOCK9, DOHH, DOK1, DOK4, DOK6, DOLPP1, DOP1A, DOP1B, DPAGT1, DPCD, DPEP2, DPF2, DPH2, DPH3, DPH5, DPH6, DPH7, DPM1, DPM2,
DPM3, DPP10, DPP7, DPP8, DPP9, DPPA2, DPPA4, DPPA5, DPY19L1, DPY19L3, DPY19L4, DPY30, DPYD, DPYS, DPYSL2, DPYSL3, DPYSL4, DPYSL5, DQX1, DR1, DRAM1, DRAM2, DRAP1, DRAXIN, DRC10,
DRC11, DRC12, DRC2, DRC3, DRC4, DRC5, DRC7, DRC8, DRC9, DRD1, DRD5, DRG2, DRGX, DRICH1, DSC1, DSC2, DSC3, DSCC1, DSCR4, DSCR8, DSE, DSG1, DSG2, DSG4, DSN1,
DSPP, DST, DSTN, DSTYK, DTD2, DTHD1, DTL, DTNA, DTNB, DTNBP1, DTWD1, DTWD2, DTX1, DTX3, DTX3L, DTX4, DTYMK, DUOX1, DUOXA2, DUS1L, DUS2, DUS3L, DUS4L, DUSP1, DUSP10,
DUSP11, DUSP12, DUSP13B, DUSP14, DUSP16, DUSP18, DUSP19, DUSP22, DUSP23, DUSP26, DUSP28, DUSP6, DUT, DUXB, DVL1, DVL2, DVL3, DYDC1, DYDC2, DYM, DYNAP, DYNC1H1, DYNC1I1, DYNC1I2, DYNC1LI1,
DYNC2H1, DYNC2I1, DYNC2I2, DYNC2LI1, DYNLRB1, DYNLRB2, DYNLT2, DYNLT2B, DYNLT3, DYNLT5, DYRK1A, DYRK1B, DYRK2, DYRK4, DZANK1, DZIP1, DZIP1L, DZIP3, E2F1, E2F2, E2F4, E7EMW9, E7EN36, E7ENT1, E7EP86,
E7EPV4, E7ERG0, E9PJI5, EAF2, EAPP, EARS2, EBAG9, EBI3, EBNA1BP2, ECD, ECE1, ECE2, ECH1, ECHDC1, ECHDC3, ECHS1, ECI1, ECI2, ECM1, ECM2, ECPAS, ECRG4, ECSIT, ECT2L, EDA,
EDA2R, EDAR, EDARADD, EDC3, EDC4, EDDM3B, EDEM2, EDEM3, EDF1, EDIL3, EDN1, EDN3, EDNRA, EDNRB, EDRF1, EEA1, EED, EEF1A1, EEF1A2, EEF1AKMT1, EEF1AKMT2, EEF1AKMT3, EEF1B2, EEF1D, EEF1E1

Set: Nasopharynx
